Organism: Homo sapiens
Source: ChEA3 tissue library, adipose
Content: genes co-expressed with the factor in samples of this tissue

Co-expressed genes (300):
ZNF613, KIAA1586, ZBED8L, RPE, ZNF181, THAP1, PPP1R3D, GIN1, CCDC126, MICU2, ZNF582, RANBP6, TCAIM, BTBD1, SLC30A9, ELMOD2, CMTR2, DNAJC28, AASDH, MRPL50, FASTKD2, COIL, TRIM23, FASTKD3, PPP4R2,
FPGT, TIPRL, FBXO28, LZIC, DCPH1, RLIG1, ZNF271P, ERGIC2, CCDC43, VPS37A, POLR2B, TFAM, TEFM, ZNF770, QRSL1, GTF2E1, ZNF17, TOMM70, DCLRE1A, DDX20, SPRTN, MTFR1, GTPBP8, STYX, ARL6,
ZNF184, ABHD13, ZNF420, RMND1, RBM45, SLC35A5, SLC30A6, NKIRAS1, GPR180, VEZT, ABHD10, RBM18, LMBRD2, ZNF433, DHX29, CUL5, SNX14, TRMT10C, ATAD1, C10orf88, ZNF416, WDCP, EIF2S1, AASDHPPT, NDUFAF7,
IBTK, ABCD3, MSANTD4, RMDN2, MTERF3, TMCO1, ZBED8, TRMT1L, ATMIN, AKAP10, ZCCHC10, FASTKD1, PUS3, WDR5B, NUP54, GLO1, MED7, FAM114A2, ABRAXAS2, ANKRD13C, C6orf120, RARS2, ZNF616, ZNF112, ZNF138,
ZNF155, TMEM167A, KBTBD6, JKAMP, RBBP9, AZI2, ZUP1, PNPLA8, ARMC1, ZBTB6, ZW10, OMA1, RDH14, SLC25A46, ABCB10, CUL2, USO1, LDAH, BET1, ZNF12, TMED5, ZNF354A, HELQ, NAA30, SIKE1,
MYNN, AGPS, UPRT, ARMCX5, THAP9, ZNF627, TWF1, UTP23, ERCC8, GUF1, ZNF45, SDAD1P1, AP1AR, ACTR6, ARB2A, MRPL1, ASB7, APPBP2, ORC5, PCGF6, SMARCAD1, C8orf76, HSF2, CDC40, TRMT11,
TMED10, RWDD4, AK6, ZNF443, PDIK1L, COPS4, MRPS35, RNF170, UHMK1, ZNF180, SHLD3, TBK1, PLRG1, DCAF17, ZNF230, ALG6, ZNF195, TMEM117, OSGEPL1, VTA1, CEP20, WARS2, LRRC40, RPRD1A, YAE1,
RPF1, MBLAC2, SPAST, MAGT1, MAGOHB, CAAP1, DCTN4, MTRF1, URI1, GSKIP, CCNG1, ZNF501, ZNF146, NOC3L, TIGD7, DHX32, PSMD5, ADO, XRCC4, EIF2A, LRPPRC, LAMTOR3, LYPLA1, HLTF, NKAPD1,
HCFC2, MAP3K7, DNAJC25-GNG10, DERA, ZBTB1, CTC-359D24.3, LNPK, CHMP2B, ETAA1, PALB2, ZNF565, METTL18, MRPL19, MMADHC, ZNF189, CSTF2T, PFDN4, AUH, C2orf69, UBQLN1, HBS1L, MED21, IARS2, ZNF260, ZFP1,
REEP3, YME1L1, ASF1A, INTS13, CTD-2561J22.2, ORC3, ZNF214, RHOT1, TMA16, SKIC3, ZMPSTE24, NARS2, GTPBP10, NDUFAF4, PRELID3B, SNRNP27, ASNSD1, INTS2, ITFG1, COMMD8, FKTN, NANP, PSMA4, MTRES1, ZNF569,
GFM1, GRSF1, USP38, ATP6V1C1, GTF2F2, PRMT9, SMU1, ZBTB33, RBAK, MANEA, NUDT12, TRMT10A, SMIM13, CCDC77, MTREX, ZNF597, CARNMT1, ACAP2, NAT1, TSNAX, MIER3, KLHL20, PPP2R3C, UBA3, ZMYM1,
MIB1, SSR1, PIGN, ATP6V1D, GSTA4, RIMOC1, TMEM184C, CAND1, KLHL12, GNPAT, CHM, MKRN2, ZNF563, DESI2, GDI2, KYAT3, ARHGAP12, MRPL45, NUP35, UFM1, RAB3GAP1, SPAG1, COMMD10, MIS12, WASHC4

Transcription factor: ZNF879 (zinc finger protein 879)
